HMV-II
Homo sapiens, Harmonizome dataset COSMIC Cell Line Gene Mutation Profiles

A immortal human cell line cell that has the characteristics: Melanin producing. Originated from the same site of HMV-I. (Cell Line Ontology, CLO_0050086)

Set type: cell line
Association: gene-cell line associations by mutation of gene in cell line
Measurement: gene mutation by data aggregation

Genes (684):
ABCA13, ABCB4, ABHD4, ACACB, ACAD10, ACAN, ACCSL, ACOT13, ACSM1, ADAM22, ADAM7, ADAMTS13, ADAMTS7, ADAMTSL5, ADCY7, ADCY9, ADGRB1, ADGRE5, ADGRV1, ADRB1, AFAP1L2, AGK, AKR1C8, ALMS1, AMER3,
AMPD1, AMPH, ANKRD11, ANKZF1, ANO8, ANPEP, AOX1, APOH, AQP8, ARAP1, ARFGAP1, ARHGAP21, ARHGAP30, ARHGAP5, ARHGAP8, ARID2, ARID4B, ARSA, ARVCF, ASL, ASPDH, ASXL3, ATAD5, ATG14, ATP1A2,
ATP8A1, ATXN3, AUTS2, BAIAP2, BAZ2B, BBS4, BCKDHA, BCR, BDKRB1, BIRC6, BOD1L1, BPIFB6, BPNT1, BRAF, BRCA1, BRD8, BRD9, C5AR1, CABP5, CACNA1B, CACNA1S, CACNG3, CADM1, CARMIL2, CAST,
CATSPER3, CBX2, CCDC142, CCDC144A, CCDC148, CCDC30, CCN2, CCNB1, CCR7, CCSER1, CCT3, CD177, CDADC1, CDC42BPA, CDCP1, CDHR2, CDK15, CELSR3, CEP131, CES2, CFAP100, CFAP70, CFH, CFLAR, CGB7,
CGGBP1, CHD6, CHD8, CHL1, CHRM1, CHST14, CHTF18, CHURC1, CLCA4, CLEC4D, CLN5, CLSTN1, CLSTN2, CLTC, CLU, COASY, COL16A1, COL17A1, COL1A1, COL1A2, COL5A2, COX10, CR1, CRB1, CRISP2,
CRLF1, CRY2, CSNK1A1L, CSPG4, CTDSPL, CTPS1, CUX1, CYFIP1, CYFIP2, CYP26A1, CYP4B1, CYP4V2, DAAM1, DARS2, DAZL, DDX12P, DECR1, DEFB118, DENND2C, DENND5B, DENND6B, DGKB, DGKD, DHRS12, DHX15,
DIP2B, DIP2C, DLG5, DNAH14, DNAH6, DNAH9, DNAJB4, DNAJC13, DNAJC3, DNER, DNM1L, DOCK10, DOCK2, DPYSL5, DQX1, DUSP2, DZIP3, ECPAS, ECSIT, EFCAB5, EFCAB6, EGFL8, EIF2AK3, ELOA, ELOA2,
EML6, ENAM, EPB41L1, EPHB2, EPS8, ERBIN, EXD2, F13B, F5, FAM124B, FAM135A, FAM135B, FAM161A, FAM86C1P, FAM8A1, FARP1, FBLN5, FBN1, FBXW10B, FDPS, FGL1, FHOD3, FLNA, FNDC3B, FOLH1B,
FOSB, FOXF1, FOXRED1, FRMD7, FRMD8, FSCN3, FSHR, FTH1, FXR1, GAB1, GABRB3, GALC, GALNT13, GBP7, GEN1, GIPC2, GJA3, GLDN, GLE1, GLOD5, GOT1L1, GP1BA, GPATCH4, GPC5, GPHRA,
GPR153, GPR158, GPRC5B, GSTM5, GTPBP10, GZF1, HBS1L, HCLS1, HECW1, HELLS, HERC1, HEYL, HFM1, HIPK1, HK3, HLA-C, HLA-DOA, HMG20A, HMGCLL1, HNF1B, HNRNPC, HNRNPUL1, HNRNPUL2, HOXB3, HOXB8,
HRNR, HS3ST1, HSPA12A, HTRA3, HYDIN, HYKK, ID4, IGF2BP2, IGF2R, IGFBP1, IL21R, IL36R, INKA2, IPO7, IQCE, IRF2BPL, ITGA2, ITGAL, ITIH3, ITPR3, ITPRIPL2, KDM4B, KDM5B, KIAA0319L, KIAA1210,
KIAA1549, KIAA1671, KIF11, KIF23, KIF26B, KIFAP3, KIR3DL3, KLHDC7A, KLRC1, KMT2C, KRCC1, KRT3, KRT36, LARP1, LCN2, LIG4, LMTK2, LPO, LRP1, LRP1B, LRRC55, LRRIQ1, LYST, MACO1, MAGEA3,
MAGEA6, MAMDC4, MAP3K1, MAP3K12, MAP3K9, MASP2, MBOAT7, MCCC2, MCF2L, MCM2, MCOLN2, MEGF11, MESD, MET, MICAL2, MMEL1, MMP28, MOB3A, MORF4L1, MOV10L1, MPHOSPH10, MPRIP, MRPL22, MRTFB, MS4A18,
MS4A5, MSH2, MTA2, MTMR14, MTOR, MTPAP, MTPN, MTR, MUC12, MUC16, MUC17, MUC3A, MUC3B, MUC4, MUC5AC, MUC5B, MUC6, MYH1, MYH4, MYH6, MYH7B, MYH9, MYO5B, MYO9A, NAALADL1,
NAGA, NALCN, NAXE, NBAS, NBEAL1, NBPF20, NCOR1, NDST4, NECTIN2, NEFH, NEFM, NEMF, NEXN, NFIX, NHLRC2, NIN, NLRP10, NLRP5, NLRP7, NLRX1, NME4, NOC3L, NOS1, NOS3, NOTCH1,
NOX4, NPHP3, NPR1, NPR2, NRAS, NRF1, NRG3, NRXN1, NRXN2, NSD1, NUDT4, NUP210, NUP93, NWD1, OBSCN, OGFR, OPLAH, OPN4, OR10R2, OR11G2, OR1J2, OR2T2, OR2T3, OR4D9, OR51I2,
OR51V1, OR56B1, OR5AC2, OR5D14, OR5L2, OR6S1, OR8B4, OR9G1, OSBPL10, OTOA, P2RX4, PADI3, PAFAH1B2, PAFAH2, PAMR1, PAPSS1, PARP14, PARP4, PARVA, PCDH18, PCLO, PCYOX1, PDE1A, PDE4DIP, PDIA5,
PELP1, PHF14, PHF20, PKHD1, PLA2G4C, PLBD1, PLCB4, PLCD1, PLEC, PLEKHM1, PLXNA1, POLA1, POLG, POLR1B, POM121, PON2, POTEM, POU3F1, PPM1D, PPM1L, PPP2R1B, PPP5C, PRKAG2, PRKD1, PRL,
PROK1, PROM1, PRPF40B, PRPF6, PRR5-ARHGAP8, PRRC2A, PRSS27, PSKH2, PSMB11, PSMD7, PTK2B, PTPN3, PVRIG, PXDNL, QPCTL, QSER1, RAB3IL1, RAB3IP, RACGAP1, RAD51D, RALY, RAP1GAP, RAPGEF2, RASSF8, RB1,
RBM15, RFXANK, RGS22, RIF1, RIMKLB, RIMS3, RIT1, RLIM, RMDN2, RNASEK, RNF115, RNF123, RNF213, RNF40, RNF43, ROR1, RP1, RPL23A, RRBP1, RSBN1L, RSKR, RTL4, RTN1, RUFY1, RUSC2,
RXYLT1, S100A6, S100A7P3, SACK1C, SAGE1, SAMD14, SBNO2, SCIN, SDHAF3, SEC11A, SEC16A, SEL1L3, SELENOI, SEMA3E, SEMG2, SERTAD4, SF3B2, SGCD, SGSM2, SHD, SHH, SIK2, SIPA1L1, SLA2, SLC13A2,
SLC14A2, SLC15A5, SLC19A3, SLC22A25, SLC27A2, SLC27A6, SLC28A3, SLC29A3, SLC32A1, SLC35F1, SLC44A3, SLC4A1AP, SLC4A8, SLC5A1, SLC5A12, SLC6A20, SLCO2A1, SLCO2B1, SLFN12L, SLIT3, SMOX, SMPD1, SNAP91, SND1, SNX32,
SORCS3, SPATA18, SPATA31A6, SPATS2L, SPEG, SPICE1, SPOCD1, SPTBN1, SPTBN4, SRBD1, SSUH2, ST14, ST3GAL6, ST6GALNAC3, STAB2, STAU1, STRN, STX16, SULF2, SUN1, SUPV3L1, SVEP1, SYN2, SYNE2, SYNGAP1,
SYNJ2, SYT17, SZT2, TANC1, TARS1, TAS2R41, TBC1D10A, TBC1D17, TBC1D26, TBK1, TBX15, TCAF2, TCF25, TCHH, TDRD12, TENM2, TET2, TEX101, TGM6, THADA, THSD4, TIMD4, TM4SF18, TMED8, TMEM116,
TMEM17, TMEM181, TMEM190, TMEM255B, TMEM39A, TMEM42, TMEM52B, TNKS, TNS1, TP53, TPSAB1, TRIM49B, TRIO, TRPC1, TRPM8, TRPV1, TSEN34, TSPAN9, TTN, TUBB8, TULP4, TUT7, TXK, TXNDC16, TYR,
TYW1, UAP1, UBFD1, UGT3A2, USH1C, USH2A, USP10, USP22, USP6, VCAN, VEGFB, VGLL3, VPS13B, VPS18, VPS35, WDR33, WDR64, WDR90, WIZ, XDH, XIRP2, XKR6, XRCC1, YIPF7, YY1AP1,
YY2, ZBTB46, ZC3H6, ZC3HAV1, ZFC3H1, ZFYVE28, ZKSCAN5, ZMYND8, ZNF106, ZNF181, ZNF195, ZNF200, ZNF230, ZNF254, ZNF28, ZNF324B, ZNF426, ZNF45, ZNF491, ZNF497, ZNF532, ZNF547, ZNF552, ZNF566, ZNF628,
ZNF638, ZNF639, ZNF676, ZNF682, ZNF691, ZNF70, ZNF790, ZNF878, ZPLD1
